red hair
Homo sapiens, Harmonizome dataset GWASdb SNP-Phenotype Associations

Link: http://jjwanglab.org/gwasdb/gwasdb2/gwasdb2/go_trait/HP:0002297
Set type: phenotype
Association: gene-phenotype associations by manual GWAS curation
Measurement: genetic association by data aggregation from genome-wide association and other genetic association studies

Genes (14):
MC1R, IRF4, HERC2, OCA2, CDK10, DEF8, SLC45A2, AFG3L1P, DPEP1, SPATA33, ANKRD11, EXOC2, ZNF276, PRDM7
